# autosomal recessive limb-girdle muscular dystrophy type 2S

Organism: Xenopus laevis
Source: Alliance of Genome Resources disease annotations
Evidence codes: IEA electronic annotation

An autosomal recessive limb-girdle muscular dystrophy that has material basis in homozygous mutation in the TRAPPC11 gene on chromosome 4q35.

Associated genes (2):
- trappc11.L (trafficking protein particle complex subunit 11 L homeolog): implicated via orthology, IEA based on TRAPPC11 (Hsa)
- trappc11.S (trafficking protein particle complex subunit 11 S homeolog): implicated via orthology, IEA based on TRAPPC11 (Hsa)

Identifier: DOID:0110287
Synonyms: AUTOSOMAL RECESSIVE LIMB-GIRDLE MUSCULAR DYSTROPHY TYPE R18; LGMD2S; LGMDR18; limb-girdle muscular dystrophy, autosomal recessive 18; limb-girdle muscular dystrophy, type 2S; TRAPPC11-RELATED CONDITION
Parent terms: is a autosomal recessive limb-girdle muscular dystrophy
